Gene list: periosteum
Species: Homo sapiens
Database: Harmonizome dataset TISSUES Text-mining Tissue Protein Expression Evidence Scores
Description: The dense fibrous membrane covering the surface of bones except at the joints and serving as an attachment for muscles and tendons. (BRENDA Tissue and Enzyme Source Ontology, BTO_0001022)
Set type: tissue
Association: protein-tissue associations from automated text-mining of biomedical literature
Measurement: association by text-mining

Genes (1417):
BGLAP, ALPL, ALPG, ALPP, RUNX2, TNFRSF11B, PTH, BMP2, ACP3, TNFSF11, SPP1, CTSK, SP7, IBSP, SOST, NFATC1, PTHLH, CALCA, CALCR, TGFB1, SPARC, IGF1, COL1A1, DKK1, FGF23,
BMP7, IL6, DCSTAMP, PHEX, BMP4, SEBOX, LRP5, DLX5, FOS, TNF, MMP13, VDR, NFAT5, FN1, COL1A2, TCIRG1, MSX2, MEPE, FGF2, BMP6, CSF1R, CD44, TNFRSF11A, PTH1R, NOG,
ESR1, CD34, TRAF6, IL1B, CLCN7, MMP9, OSCAR, JUN, ACP5, IHH, THY1, SRC, BMP3, AKT1, IL1A, PPARG, SOX9, WNT3A, PTGS2, VCL, GJA1, CSF1, MGP, CD68, ATF4,
CA2, DNAH8, IGFBP5, MITF, ACAN, BGN, PSMC6, LEP, CXCL12, IL11, FGFR2, CASR, DCN, OSTM1, TYROBP, OGN, SMAD5, VEGFA, NELL1, FGF1, MMP2, ZNF384, MMP1, KL, LRP6,
CASP3, CTSS, MAPK14, ATP12A, ATP4A, CDH11, MCAM, POSTN, INS, IGFBP3, FDPS, SQSTM1, OCSTAMP, SH3BP2, COL2A1, MAPK8, ENPP1, SMURF1, NOTCH1, WNT10B, ATP6V0A1, FOSL1, BMPR2, ESR2, SFRP1,
CYP27B1, TGFB2, FGFR3, FGFR1, TIMP1, WNT5A, CSF2, ATP6V0A2, GDF2, IFITM5, CREB1, COL10A1, NANOG, BMP1, DSPP, AR, TGFB3, GPNMB, IGFBP4, PDGFB, CCL3, SOX2, PCNA, ITGAV, BMPR1A,
MGAM, VAV3, HBA2, OSM, OMD, HBA1, ALB, PTGER4, CBL, TXLNG, CCN2, SMAD4, CDH2, ITGB3, MMP14, IGFBP6, TWIST1, MMP3, CCL2, CTSB, TNFSF10, MYOD1, PSMA7, ITGAM, CTSL,
ATP6V0D2, EFNB2, CEMP1, HNF4A, KLF10, SMAD2, EPHB4, NES, FRZB, SMAD6, TP53, AXIN2, ITGB1, PXN, ID1, OAF, BAX, TSPO, MAPK3, MIR4315-2, MIR4315-1, P2RX7, SATB2, KNTC1, CCND1,
PTN, SIGLEC15, CCN1, CLEC2D, HEBP1, TMEM119, LOX, AHSG, SMAD9, BMP5, CSK, TNC, WWTR1, TWIST2, SFRP2, VCAM1, NACA3P, GALNT3, FMOD, FLT1, NFKBIA, PTPN12, IAPP, IGFBP2, NR3C1,
SLC9B2, STAT3, ANGPT1, GDF5, WNT7B, TIMP2, IGF2, CEBPD, TGFBR2, CALM1, TNFRSF1A, IL17A, CALM3, CALM2, SYK, GPR68, AMELY, HIF1A, JUND, MTOR, ICAM1, MUL1, SNX10, LEF1, GAB2,
PLAU, DKK2, CFD, H4C13, H4C16, COL6A1, GC, CCR1, SHH, SFRP4, RAC1, SMAD3, PLG, H4C3, H4C2, H4C1, H4C6, H4C5, H4C4, H4C12, H4C11, H4C9, H4C8, ANXA5, H4C15,
H4C14, AMELX, GSN, TFE3, MSX1, LPL, GSK3B, ANXA2, JAG1, RAC3, RAP1A, NFATC2, SVEP1, GAPDH, FOSB, TGFBR1, TLR4, EMC3, KLK3, NF1, SLA2, EDA, PTPN11, DLX3, CHRD,
MBTPS1, GLB1, CLEC4D, IL6R, TREM2, SMAD7, EGR1, PTPRD, STAT1, GPRC6A, GLI1, FAM20C, PTPRO, HACD1, TNFRSF1B, BCL2L11, NACA, TERT, CEBPZ, ADCY2, LTA, B2M, PTCH1, ADAM8, ACVR1,
TGM2, GJC1, CHD9, AMBN, FABP4, NOS3, GHR, MECOM, IL1RN, EIF2AK3, IL34, WIF1, CYP24A1, RUNX1, PTPN3, CCN4, TAC1, SDC2, LTF, WNT1, FOXO1, ASPN, IL4, TCF4, HEY1,
PROM1, KDR, SIRT1, PTGS1, INSR, LDLR, EDN1, DNTT, IGFBP1, VWC2L, GUSB, FST, CTTN, ENO2, FZD1, PTK2B, GNAS, SLC20A1, TRPV5, CASP8, NPNT, PDGFRB, ANXA2R, KREMEN2, ITGA5,
CRP, VWF, CD4, VCAN, LYZ, ANKH, LTBP1, ACTB, SLC20A2, HIVEP3, DLX6, JAK2, ADAM12, FASLG, RB1, IRS1, HDAC9, IGF1R, NGFR, PTS, LTBP3, IRF6, ACTG1, GDF6, HDAC4,
NOTCH2NLA, CD9, TLR2, MET, MAFB, P2RY2, NOTCH2, LEPR, GLI2, MYOG, LTBP2, ACVR2A, TFEC, EGFR, PTGES, ID2, PTPRC, FHL2, WDR5, IL3, FKBP11, CD38, NPS, JUNB, IL7,
DMP1, MATK, CSN1S1, CXCL8, CCN3, CTSC, CEBPB, DOCK5, ATP11A, CDC42, ALCAM, SDC1, PHF20, NOX1, ATP6V1A, OSTN, SOX5, MMD, THBS2, SMO, ADIG, CDKN1A, SLC7A11, MATN2, HMOX1,
SPP2, TFEB, OSMR, CTNNB1, CD163, NPY, SLA, RALA, GFER, HSD11B1, PLAA, HYLS1, RELB, CREB3L1, SMUG1, SRPX2, WWP1, NLK, KREMEN1, NPPC, GDF10, PANX3, CTPS1, MMP25, ADM,
HOXC8, RGN, ESRRA, RXYLT1, ITGB8, PDPN, ITGB6, BMPR1B, RPL13A, GDF7, MDM2, COMP, IL18, MEF2C, S100G, CREB5, EDDM3A, SEMA4D, USHBP1, COL11A2P1, PDE4A, CA10, PKIG, ADAMTS5, IGSF10,
ITGB7, TMEM64, KNG1, PGF, MDK, SEMA3A, DLK1, SOX6, FOXO4, SERPINH1, BCL2L1, RHOU, ITGA2, FGF18, HTR1B, ADIPOR1, FGF9, CASP9, TFRC, VIP, RUNX3, CD80, GIT1, SDC3, GOLM2,
CDKN2A, KAZALD1, EGFL6, EDNRA, CTSD, OTULINL, WNT16, RGS2, ZFYVE16, TRPV6, COL11A2, HDAC3, ROR2, COL3A1, GBA1, PDIA3, NDUFAB1, SIRPA, TYRO3, CHN2, SOD2, GTF2B, CSNK1A1L, SIRAL2, TNMD,
CAMK2B, RAMP1, FLT3, WNT5B, CCDC170, AGER, PLEKHO1, USP6, TOB2, PLA2G1B, RAC2, STC1, CCL5, OPLAH, CCL13, HSD11B2, TRPV4, GHRL, ACVR1B, WNT3, KLF4, FLNA, CD47, TYRP1, SRY,
PTGDS, S1PR2, NOX4, JDP2, DECR1, MMP8, LIFR, MAPK9, CD19, LPAR4, LRRC17, EBF2, SETDB1, CXCL10, BTK, ADAMTS4, CXCR4, ELF4, PLOD1, MED1, SRR, CST3, IL1R1, EWSR1, FBN1,
PLCL1, NCAM1, ADAM9, TF, MIR17, XBP1, CDH1, CNMD, EXTL2, RNASEH2A, LGALS1, THPO, LMNA, ITGB4, RGS12, CAT, SNX9, GHSR, KITLG, GRB2, HRAS, PAPPA, KHDRBS3, TRAM2, H3-3B,
H3-3A, S100A4, SLC26A2, FZD9, EFNB1, PKD1, CALCRL, PDLIM7, GIPR, ALK, EBF1, RPS19BP1, PPARA, MRC2, PGR, TNFRSF12A, CXCL5, TSHR, HMGB1, NFATC4, TBC1D25, ID3, BCKDHA, EGR2, PTEN,
G6PD, TNFRSF6B, BAMBI, HSPA4, EMILIN3, PRKD1, TIMM10B, RELA, TRPM7, PRKN, DLL1, SLC6A6, PRELID3B, TGFBI, FGF4, ZNF281, TWSG1, CXCL13, FOXC2, NRP1, TAFAZZIN, TIMP3, ATP6V0D1, PPIP5K1, AXIN1,
GDF15, WNT11, KAT2B, PARP1, STUB1, LCK, ALX4, ILK, MMP7, FRS2, GAS6, NEK8, SLC39A1, SLC23A2, PRRX1, CARD17P, PCOLCE, EMP1, CD86, THBS1, FLI1, ZNF467, RBPJ, ITGB2, HSF2,
BMP8A, H3-7, ADAM19, CAV1, LGALS3, LUM, ADAM17, NHERF1, NGF, MFAP2, NR1I2, TAB1, SOSTDC1, CAPNS1, PLOD3, WLS, SLCO5A1, RSPO2, SMURF2, ADAMTS3, HMGCR, TOB1, WNT4, ANXA7, RECK,
DDR2, CAMK2G, DUSP2, PDGFRA, HDAC1, HIVEP2, FSHR, PAX5, CTXN1, CCR2, SMARCA4, TAF8, FBXL12, TSC22D3, MYD88, CNR1, BTBD16, FZD5, CRTAP, ETS1, SBDS, ARID4A, TLN1, HES1, FUT4,
ATP2B1, MESD, ANGPTL4, CD63, AREG, PPP3CA, MED20, NT5E, TCF7, LPXN, GFAP, MIR31, MAP2K3, INPP5D, RNF185, GPR55, PLCG2, AKT2, FAM120A, LAX1, IRS2, HTRA1, TRIP6, HELLS, IKBKB,
TMEM14A, ADO, PDGFC, GSTA4, POMC, SPHK1, PLAT, ENG, PIAS3, IL33, TRPV1, BSG, MMP10, PDZRN3, ADAMTS1, DNM2, COL24A1, APOE, FOXC1, RXFP2, VEGFC, CXCL2, CALD1, CLEC3B, ARHGEF3,
GSTA3, DEFB105B, COLEC12, GSTA2, STAT6, MIF, CTF1, PGM1, SOCS3, GSTA1, PTK2, CCR5, RFLNA, CDH5, ATF6, S100A9, CNOT8, PRELP, KIF3A, GLI3, ITGA4, PLS1, HPSE, GGPS1, POU5F1,
SERPINF1, CD40, MMP12, FOSL2, NOS2, ADRB2, TM4SF20, TTC28, GNA11, RXRB, PLOD2, ANO6, TMEM37, FGFR4, TRAF3, SUPT3H, SWAP70, VCP, GPHA2, CTSZ, IL10, FOXP3, BIRC5, GATA4, PAX6,
MAF, ATP6AP1, SHKBP1, RAMP3, S100A6, PRDX1, NFIL3, LECT2, HOXA10, DCAF6, SYT7, CFDP1, BECN1, YY1, AXL, LGALS4, TAF12, VAV1, SERPINE1, CLDN18, GAP43, FZD8, RHOF, RETN, TMT1A,
LDLRAD4, EFNA2, EXT1, WASF2, TNNT1, INSL3, ADAM10, PROS1, RPS6KB1, MME, SCARB1, NET1, FTL, CX3CR1, MST1, TPM1, RXRA, ATG7, NAMPT, HDAC6, CDK6, THBS4, WAS, GDF1, NME1-NME2,
MNX1, PLXND1, TLR9, GREM1, SDF4, HSP90AA1, BAGE3, KCNMA1, CREBBP, RNF31, SCARB2, CDK2, THRA, CDK4, ATP6V1C1, SH3BP5, GNA15, GNAQ, RIC8B, TCTA, F2R, CHKA, NPSR1, MTDH, TNFRSF25,
LIMD1, PRR16, ITLN1, LOXL2, VHL, F8, PTGFRN, DICER1, P2RY6, FTH1, TRPS1, CDKN1C, PSG5, MIA, NLE1, PPP1R12A, PLCG1, ID4, IRX5, DDIT4, SLC40A1, MRAS, PDE7B, IRX1, MOSPD1,
TMED2, UCMA, RBM3, DDIT3, PDE1C, PBX1, PDE7A, PRDX5, ATIC, CLCN4, PSMD11, ITGA1, PCDH8, PDE1A, HARS1, ITGA8, NFATC3, ETF1, ATP5PB, BRMS1, BRMS1L, UBAP2L, DEFB103A, UBE3A, CCAR1,
MOSPD2, HOXD11, HMMR, PDE3A, PDE4B, SLC1A3, DEFB103B, P2RY12, GALNT7, FIGNL1, DCAF13, BMP8B, LNX2, TUB, ATP5PD, EZH2, DACH1, CAPG, TMBIM6, CAST, GDNF, NMB, PKDCC, RNF11, SLC1A1,
ZNF239, ZNF233, HAS2, MAP1LC3B, KCNU1, ERN1, SESN3, MELK, TMEM176B, CREB3L3, GLRX5, TWF1, EAPP, HYOU1, HAS1, ODC1, MAGEB18, IL17B, SRCAP, TNFSF12, USP5, OSR2, NMBR, GTF2F1, FAAH,
MOSPD3, CITED1, BRINP3, ARHGAP27, HYAL3, PYGO2, CUTA, ADRB1, MAG, EIF5B, SERPINE2, SYF2, IL17RE, NCAPD2, RAB24, EI24, NPR2, S100B, GPER1, ELK1, GLUL, HIVEP1, CNN2, IL17RD, MAB21L1,
HYAL4, UPF2, ELOVL3, OPRM1, SLC45A2, PDCL3, GRP, H3C7, H3C8, H3C4, H3C12, H3C11, H3C2, TUBB2B, DVL2, ABCD3, HCK, FKBP7, FKBP9, HPD, ERMN, FKBP6, CNP, FKBP3, PIEZO1,
SESN1, LIX1, PLXDC1, SDHAF2, H3C6, GLO1, DDR1, PTPRZ1, SOX4, NPFFR2, SCUBE3, SLC2A1, LOXL1, SLC1A2, CCKBR, H3C3, H3C10, PENK, QRFPR, FKBP10, CTHRC1, ULK1, H3C1, CYSLTR2, CDC6,
OXCT2, COL18A1, HAMP, ATP5F1A, CREB3L2, RAP2B, RAB1B, OGT, ECSIT, TUBA1A, CRYAB, PANX2, DLK2, KCNA1, EGFL8, GNL3, FKBP2, DFFB, WDHD1, ASIC1, SLC17A9, BDNF, MAP1B, GCH1, ANXA4,
EDN3, PHLDA2, SELENOW, UBA3, OXCT1, HSF1, EEF2, ANKRD23, GAS1, DIO2, GDF3, SSTR2, PLP1, CHAD, CLTA, SLC1A5, MYH7B, DEFB4A, SSTR5, AFM, ERAS, APCDD1, GORASP2, PRDM5, CNTF,
DSTN, GLIS1, TNK1, KRT31, RALGAPA1, YEATS4, IPO8, P2RY14, SSTR1, GPX3, SLC44A1, GUCY2C, NCDN, COL4A3, SLC29A2, FNDC3B, NPR1, SULT1A3, RGS8, ZNF446, BLNK, TTBK2, ATP7A, MAOA, SELENOS,
GPX1, ACAT1, CPXM1, DPAGT1, TANK, SEMA6B, MAP9, FGD6, NFE2L2, ST8SIA6, BAG4, BCAR1, SLC13A5, LCP2, MGMT, SLC11A2, BCAN, MX2, HYAL1, GMFB, APP, KCNAB2, GBP4, IRF1, MYEF2,
RPS12, SQLE, FGL1, GPX5, SORT1, ACP2, GPX4, MAP3K7CL, DPPA5, HOPX, THOP1, CYLD, PKD2, CRTAM, ENDOG, DENR, ATP6V0C, NLRP12, SERPINF2, CTRC, STARD4, PPIF, CLEC5A, NUCB1, UGT8,
PLEKHG2, ENTPD2, POU5F1B, DPM1, SLC14A1, KERA, CST5, DES, WDFY3, ADRM1, WNT6, CCT2, ADCY8, SLC4A2, SDHD, HYAL2, TSPAN5, DAAM1, TTL, TPM4, AIMP1, CLIC4, OPN5, RAB9A, CASP7,
NCF1C, FKBP5, LRP4, SEPTIN4, SPI1, GRK6, MATN1, SLC38A5, CYP20A1, ALDOA, BOC, CCND3, RGS19, ADORA3, KLHL27, CCRL2, NAPEPLD, CYP26B1, DDX60, LYVE1, TLL1, SEC13, NCF1, ANKRD28, IFNB1,
GLIS3, LYN, PDZD2, ATP5IF1, MBTPS2, PANX1, CYP1A1, IFNG, AQP4, CNOT3, RELN, IFT122, GIT2, C1QB, CILP, ATP6V0A4, LDHA, CD300LF, LPAR3, SEMA3D, CAV2, BBS2, MARS1, DUSP6, BEND3,
COL4A6, ZNF79, HMBS, PRKACA, MAZ, RSPO1, HSPA8, NPAT, PMF1, TRAF5, NUCLEOLIN, ITGBL1, RD3, CSNK2A1, CDH4, GALR1, MIR27B, ZBTB16, FKBP4, C1R, CCNC, SBNO2, JAK1, HSPA5, HAS3,
RGS16, ITGB5, FAF1, ZMPSTE24, H2AC6, GRIN2D, TNFSF13B, IL13, MRC1, SPAM1, GRPR, LRRK1, CCL22, WNT9A, SDC4, CD40LG, YIPF2, HHIPL2, SLC22A8, MIR22, IL32, EMD, RNF146, ORAI1, PLXNA2,
MBD2, NTF3, RGS7, SLC34A3, NOS1, COL15A1, MMEL1, FGF5, CD200, THNSL2, MAPT, CAMKK2, S1PR1, CNR2, EPHA6, HSPA9, CMPK2, IFITM2, LAMA1, CTSO, SLC5A3, DNM3, PMP22, HPSE2, TDP1,
WNT7A, IL3RA, TMSB4X, NDST3, BCL2A1, RPS19, TNFRSF14, EPHA8, CP, MAP3K7, TRPC7, CCN5, P3H1, VKORC1L1, DVL1, DOK1, ITSN1, ZBTB2, SEMA7A, TFAP2A, HOXB2, CHIT1, SOX10, PTPRE, NUFIP1,
IRF8, LIMK2, SULT1A4, CHI3L1, PPA1, EPHA2, ZBTB40, CD164, BCL2, FLVCR2, CXCL1, TAL1, SAR1A, CDK1, PISD, IDH2, HSPD1
